SPINAL CORD
Homo sapiens, Enrichr library TISSUES Curated 2025

Set type: genes or proteins expressed in a tissue or cell type
Resource: https://tissues.jensenlab.org/Search

Genes (168):
SLC2A12 PTGDS SERPINA7 THYN1 HOXD9 APOBEC3H RNF180 FAM131B APOH DNM2 RPL8 SERPINC1 MAN2B2 TF SPARCL1 GALNT18 SYTL4 DNAI3 NEMF HPX YTHDF3 FRMD5 RIC3 MTDH ASIC1
LRG1 GBP2 CD44 APP TNR CX3CL1 MAPKAP1 RIN1 USP37 APOD OGT SLC46A1 CLDN11 NDUFA2 CACNB4 SLC6A5 PLP1 TMEM222 TXLNA GEMIN2 SCN9A ZNF605 ORM1 IGFBP6 MOB3B
HOXD10 RANBP9 NIPA1 TRPV1 ATG16L2 NDEL1 MDFIC2 CFI AMOT IGF2 VWA3B KIF6 MTMR10 SLC5A7 IGFBP2 LRRIQ1 TP53 PKM ECEL1 DAAM2 NBPF11 SPG11 CHGA CFH SOX21
MYH9 ASCC1 GPM6B NPFFR2 SH2D3C DNAJB14 SERPING1 CALCB EIF2S3 BCAN CLU ATP6V0A2 ZNF528 DENND4A ZFYVE16 CD164 TTR PRMT1 SEZ6L2 DAG1 SNAP47 ORM2 APLP1 GPAM PCSK1N
STAG2 STXBP6 UTS2 TXNRD1 AFM TGFBR2 CHRDL1 AHNAK2 YOD1 RNF19A GBP4 A1BG DPYSL5 IGFBP3 SERPINA1 CP SPTBN5 ARPP19 NCOA7 CXCL11 DLC1 PRRG3 CXCR3 CST3 SLC12A1
TTF2 SCN10A SACS MON2 SERPINF1 CPED1 AHSG CCRL2 PIEZO2 ZGRF1 CLDND1 TRIM6-TRIM34 OGN PFN2 SCN11A CSNK1G3 APOE LUZP2 VASH1 NCS1 METTL16 PRRC1 PXMP2 ABCG4 KIAA1549L
APOC3 NPFFR1 DKK3 GPM6A PALS1 KNG1 C4A ZNF660 HOOK3 KAZN DNAJC10 KANK4 RIN2 MOBP IPPK KCNK18 PGM1 IFI44L
